cytoskeleton organization
Candida albicans SC5314, Gene Ontology annotations

A process that is carried out at the cellular level which results in the assembly, arrangement of constituent parts, or disassembly of cytoskeletal structures.

Identifier: GO:0007010
Synonyms: cytoskeleton organisation
Parent terms: is a organelle organization
Child terms with annotated genes: microtubule cytoskeleton organization (59); actin cytoskeleton organization (72); cortical cytoskeleton organization (30); establishment or maintenance of cytoskeleton polarity (10); septin cytoskeleton organization (16)
Aspect: biological process
Evidence codes: IBA biological aspect of ancestor; IEA electronic annotation

Genes annotated directly (1):
- SRV2 (adenylate cyclase-binding protein): acts upstream of or within, IEA

Genes annotated directly: involved in, IBA (6):
- CAALFM_C502450WA (glucose-induced degradation complex subunit)
- CAALFM_C702670WA (uncharacterized protein)
- CAALFM_CR07190WA (uncharacterized protein)
- HOF1 (formin-binding protein)
- NAA25
- RGD3 (Rgd3p)

Further genes annotated to more specific terms (135):
ABP2 AGE1 AGE3 AKL1 ARC15 ARC18 ARC19 ARC35 ARC40 ARP2 ARP3 ASE1 ASK1 BNI1 BNI4 BNR1 BUD14 BUD2 BZZ1 CAALFM_C106700WA CAALFM_C107360WA CAALFM_C111250WA CAALFM_C204410WA CAALFM_C204730WA CAALFM_C204850CA
CAALFM_C206770WA CAALFM_C209710CA CAALFM_C301070CA CAALFM_C303830WA CAALFM_C307280CA CAALFM_C307770CA CAALFM_C400420CA CAALFM_C401950WA CAALFM_C406160WA CAALFM_C407080CA CAALFM_C503370CA CAALFM_C504890CA CAALFM_C505440CA CAALFM_C602640CA CAALFM_C700830CA CAALFM_CR00600CA CAALFM_CR01070WA CAALFM_CR01180WA CAALFM_CR02690WA CAALFM_CR03520CA CAALFM_CR04020CA CAALFM_CR07220CA CBK1 CDC10 CDC11
CDC12 CDC14 CDC24 CDC42 CDC48 CDC5 CMD1 COF1 CRL1 CRN1 DAD1 DAD2 DAD3 DAD4 DAM1 DBF2 DUO1 DYN1 END3 ENT2 FMP45 GEA2 GIN4 GVP36 HSK3
ICE2 IPL1 IQG1 KAR3 KAR9 KIN2 KIP1 KIP3 LRG1 MLC1 MOB2 MSS4 MTW1 MYO1 MYO2 MYO5 MZT1 NCE102 NIP100 NUF2 NUM11 PFY1 PPH21 PRK1 RAC1
RGA2 RGD1 RHO1 RHO2 RHO3 RRD1 RSR1 RVS161 SAC6 SCP1 SEC14 SEP7 SLA1 SLA2 SLM2 SPA2 SPC19 SPC34 SPC72 SPC97 SPC98 SPR28 STU2 SUR7 TPD3
TPM2 TUB1 TUB2 TUB4 VIP1 VRP1 WAL1 YPT31 YRB1 YTA6
